# PMC10742473__F4

Organism: Homo sapiens
Source: Harmonizome dataset PFOCR Pathway Figure Associations 2024
Set type: pathway
Association: protein-pathway associations extracted from figures in published literature
Measurement: association by literature curation

Canonical and alternative signaling pathways in B-cells (Pathway Figure Optical Character Recognition, )

Genes (10):
- RAC2 (Rac family small GTPase 2)
- BTK (Bruton tyrosine kinase)
- LYN (LYN proto-oncogene, Src family tyrosine kinase)
- BCR (BCR activator of RhoGEF and GTPase)
- CD19 (CD19 molecule)
- BLNK (B cell linker)
- MTOR (mechanistic target of rapamycin kinase)
- SYK (spleen associated tyrosine kinase)
- PLCG2 (phospholipase C gamma 2)
- HCK (HCK proto-oncogene, Src family tyrosine kinase)

Study: PMC10742473
Link: https://pfocr.wikipathways.org/figures/PMC10742473__F4.html
